# negative regulation of smooth muscle cell-matrix adhesion (GO:2000098)

Organism: Homo sapiens
Source: miEAA, GO Annotations indirect mature

microRNAs (21):
hsa-miR-486-5p hsa-miR-30d-5p hsa-miR-519d-5p hsa-miR-145-5p hsa-miR-30e-5p hsa-miR-301a-3p hsa-miR-6882-5p hsa-miR-99a-5p hsa-miR-30c-5p hsa-miR-3977 hsa-miR-138-5p hsa-miR-10a-5p hsa-miR-143-3p hsa-miR-192-5p hsa-miR-30b-5p hsa-miR-124-3p hsa-miR-224-5p hsa-miR-204-5p hsa-miR-3145-5p hsa-miR-148a-3p hsa-miR-30a-5p
